Organism: Homo sapiens
Source: miEAA, GO Annotations indirect mature

microRNAs (39):
- hsa-miR-106b-5p
- hsa-miR-1273h-5p
- hsa-miR-128-3p
- hsa-miR-149-3p
- hsa-miR-20b-3p
- hsa-miR-25-5p
- hsa-miR-30b-3p
- hsa-miR-3137
- hsa-miR-3174
- hsa-miR-3192-5p
- hsa-miR-335-5p
- hsa-miR-3606-3p
- hsa-miR-3686
- hsa-miR-3689a-3p
- hsa-miR-3689b-3p
- hsa-miR-3689c
- hsa-miR-375-3p
- hsa-miR-377-5p
- hsa-miR-455-3p
- hsa-miR-4652-3p
- hsa-miR-4728-5p
- hsa-miR-4732-5p
- hsa-miR-4743-3p
- hsa-miR-4785
- hsa-miR-490-3p
- hsa-miR-513a-3p
- hsa-miR-513c-3p
- hsa-miR-6086
- hsa-miR-6499-3p
- hsa-miR-6516-5p
- hsa-miR-658
- hsa-miR-6779-5p
- hsa-miR-6780a-5p
- hsa-miR-6785-5p
- hsa-miR-6799-5p
- hsa-miR-6832-5p
- hsa-miR-6883-5p
- hsa-miR-7106-5p
- hsa-miR-7851-3p

microRNA set: troponin complex (GO:0005861)
